Organism: Danio rerio
Source: Gene Ontology annotations
Aspect: biological process
Evidence codes: IDA direct assay; IMP mutant phenotype

Genes annotated directly (2):
- alpl (alkaline phosphatase, biomineralization associated): acts upstream of or within, IMP PMID:32770041
- otol1a (otolin 1a): acts upstream of or within, IDA PMID:36791829

Further genes annotated to more specific terms (37):
cep290, ptena, shox, atp6v1c1a, slc10a7, lrp5, dlx3b, fap, ltbp1, col27a1b, slc40a1, lgr4, otop1, prkar1aa, atg4b, atp6v1c1b, pth4, cfdp1, cldnj, clec11a, ppp2r3b, atf4a, col27a1a, tgfbr3, chd7,
ptenb, entpd5a, fbxl15, atp6v1h, clec3ba, phospho1, wnt16, stm, clec3bb, pls3, mst1rb, atp2b1a

GO term: biomineral tissue development
Formation of hard tissues that consist mainly of inorganic compounds, and also contain a small amounts of organic matrices that are believed to play important roles in their formation.
Identifier: GO:0031214
Parent terms: is a tissue development; part of animal organ development
Child terms with annotated genes: bone mineralization (30); tooth mineralization (2); otolith mineralization (8)
